Organism: Homo sapiens
Source: MSigDB C2, Enrichment Map gene sets

Genes (9):
- CHUK (component of inhibitor of nuclear factor kappa B kinase complex)
- NFKB1 (nuclear factor kappa B subunit 1)
- RELA (RELA proto-oncogene, NF-kB subunit)
- DNAJC3 (DnaJ heat shock protein family (Hsp40) member C3)
- EIF2S2 (eukaryotic translation initiation factor 2 subunit beta)
- MAP3K14 (mitogen-activated protein kinase kinase kinase 14)
- NFKBIA (NFKB inhibitor alpha)
- EIF2S1 (eukaryotic translation initiation factor 2 subunit alpha)
- EIF2AK2 (eukaryotic translation initiation factor 2 alpha kinase 2)

Pathway: BIOCARTA_RNA_PATHWAY
